# IPT domain containing

Organism: Homo sapiens
Source: HGNC gene groups

The IPT (Ig-like, plexins, transcription factors) domain has an immunoglobulin like fold. These domains are found in cell surface receptors such as Met and Ron as well as in intracellular transcription factors where it is involved in DNA binding. The Ron tyrosine kinase receptor shares with the members of its subfamily (Met and Sea) a unique functional feature: the control of cell dissociation, motility, and invasion of extracellular matrices (scattering).

Members (31):
- PKHD1L1 (PKHD1 like 1)
- PLXNC1 (plexin C1)
- PLXNA1 (plexin A1)
- NFATC1 (nuclear factor of activated T cells 1)
- PLXND1 (plexin D1)
- NFATC4 (nuclear factor of activated T cells 4)
- RBPJ (recombination signal binding protein for immunoglobulin kappa J region)
- RELB (RELB proto-oncogene, NF-kB subunit)
- NFATC2 (nuclear factor of activated T cells 2)
- MST1R (macrophage stimulating 1 receptor)
- EBF2 (EBF transcription factor 2)
- EBF1 (EBF transcription factor 1)
- NFAT5 (nuclear factor of activated T cells 5)
- NFKB1 (nuclear factor kappa B subunit 1)
- PLXNB3 (plexin B3)
- EBF4 (EBF transcription factor 4)
- NFATC3 (nuclear factor of activated T cells 3)
- EXOC2 (exocyst complex component 2)
- CAMTA2 (calmodulin binding transcription activator 2)
- PLXNB2 (plexin B2)
- EBF3 (EBF transcription factor 3)
- PLXNA4 (plexin A4)
- MET (MET proto-oncogene, receptor tyrosine kinase)
- CAMTA1 (calmodulin binding transcription activator 1)
- PLXNB1 (plexin B1)
- PLXNA2 (plexin A2)
- PLXNA3 (plexin A3)
- NFKB2 (nuclear factor kappa B subunit 2)
- RELA (RELA proto-oncogene, NF-kB subunit)
- REL (REL proto-oncogene, NF-kB subunit)
- PKHD1 (PKHD1 ciliary IPT domain containing fibrocystin/polyductin)

Identifier: HGNC group 1752
